Organism: Drosophila melanogaster
Source: Gene Ontology annotations
Aspect: biological process
Evidence codes: IMP mutant phenotype

Genes annotated directly (2):
- Hr51 (Hormone receptor 51): involved in, IMP PMID:20027309
- chic (chickadee): involved in, IMP PMID:10069335

GO term: positive regulation of axon extension involved in axon guidance
Any process that activates, maintains or increases the frequency, rate or extent of axon extension involved in axon guidance.
Identifier: GO:0048842
Synonyms: up regulation of axon extension involved in axon guidance; up-regulation of axon extension involved in axon guidance; upregulation of axon extension involved in axon guidance
Parent terms: is a positive regulation of axon extension; is a regulation of axon extension involved in axon guidance; is a positive regulation of chemotaxis
Regulates: positively regulates axon extension involved in axon guidance
